GO term: regulation of glomerular filtration
Species: Rattus norvegicus
Database: Gene Ontology annotations
Description: Any process that modulates the frequency, rate or extent of glomerular filtration. Glomerular filtration is the process in which blood is filtered by the glomerulus into the renal tubule.
Identifier: GO:0003093
Parent terms: is a regulation of renal system process
Regulates: regulates glomerular filtration
Child terms with annotated genes: positive regulation of glomerular filtration (4); negative regulation of glomerular filtration (5)
Aspect: biological process
Evidence codes: IEA electronic annotation; ISO sequence orthology; ISS sequence or structural similarity

Genes annotated directly (7):
- F2rl2 (coagulation factor II (thrombin) receptor-like 2): involved in, IEA
- F2r (coagulation factor II (thrombin) receptor): involved in, IEA
- Coro2b (coronin 2B): acts upstream of or within, ISO
- F2rl1 (F2R like trypsin receptor 1): involved in, IEA
- Adora1 (adenosine A1 receptor): acts upstream of or within, ISO
- Ptpro (protein tyrosine phosphatase, receptor type, O): involved in, IEA; ISO
- Emp2 (epithelial membrane protein 2): involved in, ISS; ISO

Further genes annotated to more specific terms (7):
Cyba, Gas6, Gja1, Gja5, Pdgfb, Uts2, Uts2r
